Organism: Homo sapiens
Source: Harmonizome dataset CCLE Cell Line Gene Mutation Profiles
Set type: cell line
Association: gene-cell line associations by mutation of gene in cell line
Measurement: gene mutation by hybrid capture sequencing

Genes (60):
- PDE4DIP (phosphodiesterase 4D interacting protein)
- FN1 (fibronectin 1)
- TP53 (tumor protein p53)
- MYO3B (myosin IIIB)
- GRIA3 (glutamate ionotropic receptor AMPA type subunit 3)
- NUP153 (nucleoporin 153)
- KRAS (KRas proto-oncogene, GTPase)
- NCOA3 (nuclear receptor coactivator 3)
- PRKDC (protein kinase, DNA-activated, catalytic subunit)
- AKAP9 (A-kinase anchoring protein 9)
- CIT (citron rho-interacting serine/threonine kinase)
- MAP3K4 (mitogen-activated protein kinase kinase kinase 4)
- NCAM1 (neural cell adhesion molecule 1)
- TMEM123 (transmembrane protein 123)
- STK31 (serine/threonine kinase 31)
- PAX3 (paired box 3)
- CUBN (cubilin)
- BMP4 (bone morphogenetic protein 4)
- NOTCH2 (notch receptor 2)
- MAML3 (mastermind like transcriptional coactivator 3)
- ARHGAP29 (Rho GTPase activating protein 29)
- NR1H2 (nuclear receptor subfamily 1 group H member 2)
- GUCY2C (guanylate cyclase 2C)
- PGR (progesterone receptor)
- TLN1 (talin 1)
- ACVR1C (activin A receptor type 1C)
- TLK1 (tousled like kinase 1)
- HIF1A (hypoxia inducible factor 1 subunit alpha)
- TNIK (TRAF2 and NCK interacting kinase)
- CLTCL1 (clathrin heavy chain like 1)
- PIK3C2G (phosphatidylinositol-4-phosphate 3-kinase catalytic subunit type 2 gamma)
- PARP1 (poly(ADP-ribose) polymerase 1)
- CEP43 (centrosomal protein 43)
- CDK5 (cyclin dependent kinase 5)
- BLM (BLM RecQ like helicase)
- CYSLTR2 (cysteinyl leukotriene receptor 2)
- MAPK4 (mitogen-activated protein kinase 4)
- ADAM28 (ADAM metallopeptidase domain 28)
- NEK3 (NIMA related kinase 3)
- MAP2K6 (mitogen-activated protein kinase kinase 6)
- AKAP12 (A-kinase anchoring protein 12)
- TTN (titin)
- AAK1 (AP2 associated kinase 1)
- FLI1 (Fli-1 proto-oncogene, ETS transcription factor)
- PIK3R4 (phosphoinositide-3-kinase regulatory subunit 4)
- ACACA (acetyl-CoA carboxylase alpha)
- HNF1A (HNF1 homeobox A)
- AFF3 (ALF transcription elongation factor 3)
- ILK (integrin linked kinase)
- NCOA4 (nuclear receptor coactivator 4)
- VEGFC (vascular endothelial growth factor C)
- KLK7 (kallikrein related peptidase 7)
- TRPS1 (transcriptional repressor GATA binding 1)
- RPS6KL1 (ribosomal protein S6 kinase like 1)
- CXCR2 (C-X-C motif chemokine receptor 2)
- GUCY1A2 (guanylate cyclase 1 soluble subunit alpha 2)
- ADAM17 (ADAM metallopeptidase domain 17)
- EPHA6 (EPH receptor A6)
- SETDB1 (SET domain bifurcated histone lysine methyltransferase 1)
- BRD2 (bromodomain containing 2)

Gene set: SU8686
Homo sapiens (human) pancreatic adenocarcinoma cell line. The line was developed from a wedge biosy of a liver metastasis of a pancreatic ductal carcinoma. (BRENDA Tissue and Enzyme Source Ontology, BTO_0001904)
